Gene set: embryonic brain development (GO:1990403)
Species: Drosophila melanogaster
Database: FlyEnrichr library GO Biological Process GeneRIF
Set type: genes linked to the term through PubMed papers that mention both

Genes (9):
192347, hb, grk, pum, Egfr, vas, brat, nanos, Poxn
